Organism: Homo sapiens
Source: Harmonizome dataset COMPARTMENTS Text-mining Protein Localization Evidence Scores
Set type: cellular component
Association: protein-cellular component associations from automated text-mining of biomedical literature
Measurement: association by text-mining

Genes (19):
CDC14A, POLI, UPF2, TAB1, PLK1, CARS1, NTSR1, ADK, H2BC9, H2BC18, H2BC26, H2BC5, H2BC7, H2BC4, H2BC1, H3-7, H3-3A, H3-3B, NTS

Gene set: rent complex
A protein complex that mediates transcriptional silencing at the rDNA locus (the name derives from regulator of nucleolar silencing and telophase). In Saccharomyces the complex contains Net1p, Sir2p, Cdc14p, and at least one more subunit. (Gene Ontology, GO_0030869)
